Gene set: PSA1
Species: Saccharomyces cerevisiae
Database: YeastEnrichr library PPI Hubs BioGRID 2018
Set type: interaction partners of the named gene

Genes (118):
ACC1, ACS2, ADE3, ARO1, ARP7, ATX1, BFR1, BNI1, BRE5, CCT8, CDC19, CDC28, CDC31, CLB2, CLU1, CPA2, CRM1, DHH1, DPS1, ECM29, EFT1, EFT2, ERG4, FUR1, GCN1,
GCN20, GFA1, GID7, GIS2, GUS1, HSP60, ILV1, IRA2, IXR1, KAP122, KAR2, LAP2, LSM1, LYS12, MAE1, MAL13, MAM33, MCM4, MCM6, MCM7, MLP2, MMS22, MPT5, MSN5, NAB2,
NAP1, NEW1, PMP1, POR1, PRE1, PRS3, PSG1, PUF2, PUF3, RAD51, REA1, RLP7, RPA135, RPL10, RPL13B, RPL18A, RPL28, RPL2A, RPL36B, RPL4A, RPL7A, RPL8B, RPN1, RPN10, RPN11,
RPN2, RPS0B, RPS14A, RPS24B, RPT1, RPT3, RPT5, RRP5, RSP5, RVB1, RVB2, SAM1, SAM50, SAP155, SBP1, SDD3, SEC10, SEC26, SEC27, SEC7, SMC3, SMT3, SRO9, SSB1, SSB2,
SSE1, TCB1, TEF4, TOM1, TSA1, TSR2, TUB2, TUB3, UBC, UBP3, URA7, VAS1, VID24, VPS13, YCF1, YGR130C, YHB1, YNK1
